GO term: negative regulation of mast cell activation
Species: Macaca mulatta
Database: Gene Ontology annotations
Description: Any process that stops, prevents, or reduces the frequency, rate, or extent of mast cell activation.
Identifier: GO:0033004
Parent terms: is a negative regulation of leukocyte activation; is a regulation of mast cell activation
Regulates: negatively regulates mast cell activation
Child terms with annotated genes: negative regulation of mast cell activation involved in immune response (4)
Aspect: biological process
Evidence codes: IEA electronic annotation

Genes annotated directly (2):
- CD300LF (CD300 molecule like family member f): involved in, IEA
- CD84 (CD84 molecule): involved in, IEA

Further genes annotated to more specific terms (4):
- CD300A (CD300a molecule)
- ENPP3 (ectonucleotide pyrophosphatase/phosphodiesterase 3)
- FER (FER tyrosine kinase)
- PTPN6 (protein tyrosine phosphatase non-receptor type 6)
